Organism: Rattus norvegicus
Source: Gene Ontology annotations
Aspect: biological process
Evidence codes: IEA electronic annotation; IMP mutant phenotype; ISO sequence orthology; ISS sequence or structural similarity

Genes annotated directly (7):
- Col3a1 (collagen type III alpha 1 chain): involved in, ISO
- Cd34 (CD34 molecule): involved in, ISS; ISO
- Prickle1 (prickle planar cell polarity protein 1): involved in, ISO
- Scx (scleraxis bHLH transcription factor): involved in, ISO
- Akr1b1 (aldo-keto reductase family 1 member B1): involved in, IMP PMID:21376710
- Itgb1 (integrin subunit beta 1): involved in, IMP PMID:17118629
- Sox9 (SRY-box transcription factor 9): involved in, ISS; IEA; ISO

Genes annotated directly: acts upstream of or within, ISO (25):
Pdgfrb, Col2a1, Prlh, Nfib, Mir140, Abcg2, Ankrd11, Nfix, Ccn2, Hoxa13, Col9a1, Col11a2, Gnas, Nanos1, Errfi1, Ctnnb1, Stk11, Abcc1, Acaca, Kcnj1, Abcb1b, Fam3d, Trim32, Rb1, Tp53inp2

Genes annotated directly: involved in, IEA; ISO (5):
- Ascl3 (achaete-scute family bHLH transcription factor 3)
- Bap1 (BRCA1 associated deubiquitinase 1)
- Perp (p53 apoptosis effector related to PMP22)
- Wwtr1 (WW domain containing transcription regulator 1)
- Yap1 (Yes1 associated transcriptional regulator)

Further genes annotated to more specific terms (217):
Cd2ap, Sh3gl2, LOC120101643, Cntnap5b, Cxadr, Ext1, Tex15, Cdhr1, Frem3, Rbp4, Bsg, Pth, Rpa1, Tjp2, Fras1, Fsip1, Sash3, Ank3, Cln8, Tnfsf11, Hnf1a, Comp, Rac1, Cdh23, Rpe65,
Iqcb1, Map1a, Bbs2, Crb2, Il7, Rac2, Ifnb1, Htr4, Bdkrb2, Angpt1, Bbln, Slc12a2, Prkaca, Muc5ac, Lrrk1, Acp5, Mkks, Clrn1, Akt3, Ptgs1, Cldn5, Snx10, Mtf1, Bax, Abcc6,
Nfkbiz, Vsig1, Ift80, Pbld1, Abca4, Klhl10, Tmem216, Traf6, Il20rb, Bbs1, Smo, Aldh1a1, Brinp1, Prrc1, Csf1, Col14a1, Hspb1, Lca5, Inava, Ctsk, Nos3, Nphp3, Gnat2, Clcn3, Ptgs2,
Abcb1a, Slc1a1, Enpp1, Il17a, Epg5, Dlg1, Ush1c, Bbs12, Sod1, Ocln, Fh, Ercc6, Vps54, Chmp4b, Xiap, Esrrb, Gata1, Nox4, Coro1a, Piwil4, Whrn, Rp1, Wnk3, Tulp1, Slc28a2,
Cntnap5bl1, P2rx7, Mak, Mir204, Ush1g, Usp45, Rp1l1, Foxc1, Aipl1, Poc1b, Epsti1, Mks1, Nxnl2, Tff2, LOC120101644, Nod2, F2r, Idua, Slc28a3, Zfp830, Bcl2, Mip, Ccdc66, Prom1, Pcdh15,
Tpp1, Ildr2, Vps13b, Vegfa, Frem2, Tuba1a, Tlr4, Prdm14, Tff3, Cdh3, Gigyf2, Dram2, Tff1, Scrib, Mfsd2a, Ihh, Flt3lg, Minar2, Gpr55, Atp1b2, Tlr9, Nxnl1, Pde6a, Slc39a8, Ndp,
Pth1r, Tub, Pkp3, Arap1, Cntnap5c, Gusb, Bbs10, Rab3d, Ldb2, Cngb1, Cracd, Ptpn11, Spata7, Notch1, Ldb1, Cep290, Strap, Cib2, Stk39, Crocc, Cd7, Adrb2, Ildr1, Ptk2b, Slc2a1,
Ankh, Tns3, Prdx5, Kmt2a, Lipa, Rho, Apbb2, Abcc8, Tspan12, Ush2a, Kras, Vhl, Frem1, Naglu, Fosl2, Il10ra, Ctss, Gata2, Srf, Nphp4, Elp6, Gcnt2, Vstm4, Trpv4, Ccr2,
Alpl, Rac3, Zeb2, Tjp1, Add1, Lsr, Rab7a, Bbs4, Ncdn, Crb1, Flt3, Muc4, Adgrv1, Ccdc154, Src, Muc2, Muc13

GO term: tissue homeostasis
A homeostatic process involved in the maintenance of an internal steady state within a defined tissue of an organism, including control of cellular proliferation and death and control of metabolic function.
Identifier: GO:0001894
Parent terms: is a anatomical structure homeostasis; part of multicellular organismal-level homeostasis
Child terms with annotated genes: retina homeostasis (69); epithelial structure maintenance (39); maintenance of blood-brain barrier (21); maintenance of lens transparency (9); bone resorption (31); homeostasis of number of cells within a tissue (52); inhibition of non-skeletal tissue mineralization (4); cartilage homeostasis (6)
